Set: Expanded Mesangial Matrix MP:0011353
Species: Mus musculus
Database: Enrichr library MGI Mammalian Phenotype Level 4 2024
Set type: genes associated with a phenotype
Resource: http://www.informatics.jax.org/

Genes (40):
- a (nonagouti)
- Adar (adenosine deaminase, RNA-specific)
- Agt (angiotensinogen)
- Apoe (apolipoprotein E)
- B4galt1 (UDP-Gal:betaGlcNAc beta 1,4- galactosyltransferase, polypeptide 1)
- Bcl2 (B cell leukemia/lymphoma 2)
- Bcl2l11 (BCL2 like 11)
- Bsg (basigin)
- Cd2ap (CD2-associated protein)
- Cebpb (CCAAT/enhancer binding protein beta)
- Cfh (complement component factor h)
- Cfi (complement component factor i)
- Clu (clusterin)
- Col18a1 (collagen, type XVIII, alpha 1)
- Col4a3 (collagen, type IV, alpha 3)
- Col4a4 (collagen, type IV, alpha 4)
- Col4a5 (collagen, type IV, alpha 5)
- Esr1 (estrogen receptor 1 (alpha))
- Fas (Fas cell surface death receptor)
- Gne (glucosamine (UDP-N-acetyl)-2-epimerase/N-acetylmannosamine kinase)
- Gprc5a (G protein-coupled receptor, family C, group 5, member A)
- Hprt1 (hypoxanthine phosphoribosyltransferase 1)
- INS
- Itga1 (integrin alpha 1)
- Kirrel1 (kirre like nephrin family adhesion molecule 1)
- Lcat (lecithin cholesterol acyltransferase)
- Lep (leptin)
- Lepr (leptin receptor)
- Mafb (MAF bZIP transcription factor B)
- Magi2 (membrane associated guanylate kinase, WW and PDZ domain containing 2)
- Nos3 (nitric oxide synthase 3, endothelial cell)
- Nphs1 (nephrosis 1, nephrin)
- Nphs2 (nephrosis 2, podocin)
- Pdgfb (platelet derived growth factor subunit B)
- Pik3c2a (phosphatidylinositol-4-phosphate 3-kinase catalytic subunit type 2 alpha)
- Syk (spleen tyrosine kinase)
- Tlr7 (toll-like receptor 7)
- Vegfa (vascular endothelial growth factor A)
- Was (Wiskott-Aldrich syndrome)
- Wt1 (WT1 transcription factor)
